# regulation of cell population proliferation

Organism: Mus musculus
Source: miEAA, miRPathDB GO Biological process mature

microRNAs (10):
mmu-miR-133b-3p, mmu-miR-2861, mmu-miR-152-3p, mmu-miR-135b-5p, mmu-miR-1960, mmu-miR-540-5p, mmu-miR-148a-3p, mmu-miR-148b-3p, mmu-miR-135a-5p, mmu-miR-27a-5p
